Disease: Sifrim-Hitz-Weiss syndrome
Species: Rattus norvegicus
Database: Rat Genome Database disease ontology annotations
Description: An autosomal dominant intellectual developmental disorder that is characterized by developmental delay, speech delay, usually mild-to-moderate intellectual disability, and variable congenital anomalies in other systems and that has material basis in heterozygous mutation in the CHD4 gene on chromosome 12p13.31.
Identifier: DOID:0070529
Synonyms: CHD4 neurodevelopmental disorder; CHD4-related neurodevelopmental disorder; CHD4-related neurodevelopmental syndrome; SIFRIM-HITZ-WEISS MULTIPLE CONGENITAL ANOMALIES-MENTAL RETARDATION SYNDROME; SIHIWES
Parent terms: is a autosomal dominant intellectual developmental disorder; is a syndrome; is a Multiple Abnormalities
Evidence codes: ISO sequence orthology

Genes annotated directly (2):
- Chd2 (chromodomain helicase DNA binding protein 2): ISO from ClinVar
- Chd4 (chromodomain helicase DNA binding protein 4): ISO from OMIM; ISO from ClinVar PMID:17576681
